tay-sachs disease specific cell type
Homo sapiens, Harmonizome dataset TISSUES Text-mining Tissue Protein Expression Evidence Scores

Tay-Sachs disease is a lysosomal disease (lipidosis) in which hexosaminidase A, an enzyme that degrades ganglioside GM2, is absent. A hereditary disease that affects young children almost exclusively of eastern European Jewish descent, in which an enzyme deficiency leads to the accumulation of gangliosides in the brain and nerve tissue, resulting in mental retardation, convulsions, blindness, and, ultimately, death. (BRENDA Tissue and Enzyme Source Ontology, BTO_0001399)

Set type: tissue
Association: protein-tissue associations from automated text-mining of biomedical literature
Measurement: association by text-mining

Genes (4):
- HEXA (hexosaminidase subunit alpha)
- HEXB (hexosaminidase subunit beta)
- ETFA (electron transfer flavoprotein subunit alpha)
- HEXD (hexosaminidase D)
